Organism: Homo sapiens
Source: DSigDB
Evidence: ChEMBL activity

Targets (5):
- CBX1 (chromobox 1): Potency 50118.7 nM
- CYP2D6 (cytochrome P450 family 2 subfamily D member 6 (gene/pseudogene)): AC50 10000.0 nM; Potency 10000.0 nM
- EHMT2 (euchromatic histone lysine methyltransferase 2): Potency 2511.9 nM
- ALOX15 (arachidonate 15-lipoxygenase): Potency 12589.3 nM
- ALDH1A1 (aldehyde dehydrogenase 1 family member A1): Potency 5011.0 nM; Potency 501.2 nM; Potency 112.2 nM

Compound: U 73122
